Signature: Prostate_Furusato10_52genes_LowGradeTAStromalCells
Species: Homo sapiens
Database: GeneSigDB
Description: Figure 1C. cDNA microarray expression of osteogenic genes in epithelial and stromal cells: POSTN vs low grade TA stromal cells
Tissue: Prostate
Study organism: Human
Platform: affy_U133Plus2
Source paper: PMID 20035976, Figure1C1

Genes (25):
BMP2 BMPR2 BMP3 BMP15 BMPR1B BMP7 BMP10 BMP5 PRG2 BMP1 BGLAP POSTN ALPL BST2 BMP6 SPP1 BST1 BMP4 OTP MEPE BMPR1A UBL7 BMP8B IBSP BMP8A
